# autosomal recessive cutis laxa type IIIB

Organism: Homo sapiens
Source: Rat Genome Database disease ontology annotations
Evidence codes: IAGP association of genotype and phenotype

An autosomal recessive cutis laxa type III that has material basis in homozygous or compound heterozygous mutation in the PYCR1 gene on chromosome 17q25.

Genes annotated directly (1):
- PYCR1 (pyrroline-5-carboxylate reductase 1): IAGP from ClinVar; IAGP from OMIM; IAGP from ClinVar PMID:16199547; 4 more

Identifier: DOID:0070138
Synonyms: ARCL3B; De Barsy syndrome B
Parent terms: is a autosomal recessive cutis laxa type III
